Organism: Xenopus tropicalis
Source: Gene Ontology annotations
Aspect: biological process
Evidence codes: IBA biological aspect of ancestor

Genes annotated directly (1):
- gdf15 (growth differentiation factor 15): involved in, IBA

GO term: reduction of food intake in response to dietary excess
An eating behavior process whereby detection of a dietary excess results in a decrease in intake of nutrients.
Identifier: GO:0002023
Parent terms: is a eating behavior; part of response to dietary excess
